Kinase: NPR2 (natriuretic peptide receptor 2)
Species: Homo sapiens
Database: KEA3, STRING.bind library
Content: physical partners from STRING

Interacting proteins (80):
A1BG-AS1, ADCY1, ADCY2, ADCY3, ADCY4, ADCY5, ADCY6, ADCY7, ADCY8, ADCY9, AK9, ENPP1, ENPP3, ENTPD1, ENTPD3, ENTPD8, GUCY1A1, GUCY1A2, GUCY1B1, GUCY2C, GUCY2D, GUCY2F, NME1, NME1-NME2, NME2,
NME3, NME4, NME6, NME7, NPPA, NPPC, NPR1, PDE10A, PDE11A, PDE1A, PDE1B, PDE1C, PDE2A, PDE3A, PDE3B, PDE5A, PDE6A, PDE6B, PDE6C, PDE6D, PDE6G, PDE6H, PDE9A, PKLR, PKM,
POLR1A, POLR1B, POLR1C, POLR1D, POLR1E, POLR1F, POLR1H, POLR2A, POLR2B, POLR2C, POLR2D, POLR2E, POLR2F, POLR2G, POLR2H, POLR2I, POLR2J, POLR2J3, POLR2K, POLR2L, POLR3A, POLR3B, POLR3C, POLR3D, POLR3E,
POLR3F, POLR3G, POLR3GL, POLR3H, POLR3K
